neuroblast MNB
Drosophila melanogaster, Alliance of Genome Resources curated wild-type expression

Unpaired neuroblast that forms from the mesectodermal cells of the ventral midline during the fourth wave of delamination (Schmid et al., 1999). During embryonic development, it gives rise to a cluster of around 8 cells with bilateral projections (Schmid et al., 1999). In the embryo, one of these cells can be found in each segment from S1-A10 (Birkholz et al., 2013; Urbach et al., 2016). In the larva, it resumes proliferation in segments S3 to A1 (Lacin and Truman, 2016). The neurons that develop from this neuroblast after larval hatching form postembryonic lineage 0 (Lacin and Truman, 2016).

Identifier: FBbt:00001419
Synonyms: lineage 0 neuroblast; lineage MNB neuroblast; medial neuroblast; median neuroblast; NB 0; neuroblast 0
Parent terms: is a stage 4 neuroblast; is a segmentally-repeated neuroblast

Genes expressed here (19):
- vg (vestigial): (embryonic stage, immunohistochemistry) PMID:26975248
- fd59A (forkhead domain 59A): (embryonic stage, immunohistochemistry) PMID:26975248
- Cad74A (Cadherin 74A): (embryonic stage 11, RNA in situ) PMID:16631157
- pros (prospero): (embryonic stage 13, immunohistochemistry) PMID:16631157
- en (engrailed): (embryonic stage, immunohistochemistry) PMID:26975248; (embryonic stage 17, immunohistochemistry) PMID:16631157; 4 more
- sc (scute): (embryonic stage 10, immunohistochemistry) PMID:21558367; (embryonic stage 11, immunohistochemistry) PMID:21558367; 1 more
- zfh1 (Zn finger homeodomain 1): (embryonic stage 11, RNA in situ) PMID:16631157
- l(1)sc (lethal of scute): (embryonic stage 10, immunohistochemistry) PMID:21558367; (embryonic stage 11, RNA in situ) PMID:16631157; 2 more
- unpg (unplugged): (embryonic stage 11, in situ reporter) PMID:1295739
- ac (achaete): (embryonic stage 12, immunohistochemistry) PMID:21558367; (embryonic stage 11, immunohistochemistry) PMID:21558367; 1 more
- sim (single-minded): (embryonic stage 13, immunohistochemistry) PMID:16631157; (embryonic stage 17, immunohistochemistry) PMID:16631157; 1 more
- jing (jing): (embryonic stage 14, in situ reporter) PMID:21061019
- lov (jim lovell): (embryonic stage 11, RNA in situ) PMID:16631157
- wor (worniu): (embryonic stage 13, RNA in situ) PMID:16631157; (embryonic stage 11, RNA in situ) PMID:16631157; 2 more
- NetA (Netrin-A): (embryonic stage, RNA in situ) PMID:8780645
- per (period): (embryonic stage 17, in situ reporter) PMID:20558325; (embryonic stage 16, in situ reporter) PMID:20558325
- spdo (sanpodo): (embryonic stage 13, immunohistochemistry) PMID:16631157; (embryonic stage 11, immunohistochemistry) PMID:16631157
- cas (castor): (embryonic stage 11, immunohistochemistry) PMID:16631157; (embryonic stage 11, in situ reporter) PMID:1339340; 1 more
- ase (asense): (embryonic stage 11, RNA in situ) PMID:16631157; (embryonic stage 17, RNA in situ) PMID:16631157; 1 more
